Organism: Caenorhabditis elegans
Source: Alliance of Genome Resources disease annotations
Evidence codes: IEA electronic annotation

Associated genes (1):
- unc-45 (UNC-45/Cro1/She4 central domain-containing protein): implicated via orthology, IEA based on UNC45B (Hsa)

Disease: myofibrillar myopathy 11
A myofibrillar myopathy that is characterized by onset of slowly progressive proximal muscle weakness in the first decade of life and that has material basis in homozygous or compound heterozygous mutation in the UNC45B gene on chromosome 17q11.
Identifier: DOID:0081338
Synonyms: congenital myopathy with eccentric cores; MFM11
Parent terms: is a myofibrillar myopathy
